Sideroblastic anemia
Homo sapiens, DisGeNET, all sources

UMLS: C0002896
Class: Disease or Syndrome

Score 0.3 or more (9):
HSPA9, ALAS2, ABCB7, TRNT1, GLRX5, SLC25A38, SOD2, NDUFB11, GDF15

Score 0.1 to 0.3 (6):
- ISCU (iron-sulfur cluster assembly enzyme)
- PUS1 (pseudouridine synthase 1)
- WFS1 (wolframin ER transmembrane glycoprotein)
- SLC19A2 (solute carrier family 19 member 2)
- LARS2 (leucyl-tRNA synthetase 2, mitochondrial)
- YARS2 (tyrosyl-tRNA synthetase 2)

Score below 0.1, mostly text-mined (7):
- ALAS1 (5'-aminolevulinate synthase 1)
- FXN (frataxin)
- CYP2E1 (cytochrome P450 family 2 subfamily E member 1)
- FANCB (FA complementation group B)
- JAK2 (Janus kinase 2)
- MT-CO1 (mitochondrially encoded cytochrome c oxidase I)
- FTMT (ferritin mitochondrial)
